Gene set: ceramide biosynthetic process (GO:0046513)
Species: Caenorhabditis elegans
Database: WormEnrichr library GO Biological Process GeneRIF Predicted zscore
Set type: genes predicted for the term from their co-expression with genes already linked to it

Genes (200):
aagr-1, aagr-2, abt-4, acd-5, acl-12, acl-4, acl-7, acs-1, acs-19, acy-3, acy-4, adah-1, aex-1, asah-1, asah-2, asm-2, asp-3, asp-5, bar-1, bgal-2, btb-17, C03A3.2, C05D2.8, C08F11.13, C44H9.5,
C44H9.6, C49A9.6, C50B6.7, C50D2.7, C52E2.5, ced-1, cest-13, cest-3, cest-31, chil-22, clc-23, clec-1, clec-160, clec-54, clec-65, clec-84, cnnm-2, cpr-6, cyp-34A9, cyp-35A2, cyp-37B1, D1054.5, D2030.2, dapk-1, dct-6,
dec-7, dhs-2, dlhd-1, eat-17, egl-4, emb-8, epg-5, ets-4, F09F7.5, F09G2.1, F21A3.11, F28C1.3, F31F7.1, F32B5.6, F35C8.5, F41C6.7, F42A10.6, F42G2.2, F42G2.5, F43C11.7, F46C3.2, F47B8.4, F55H12.3, fard-1, fat-2,
fat-6, fbxa-156, fbxa-189, fbxa-26, fbxa-60, fbxc-1, fbxc-2, fbxc-3, fbxc-4, fbxc-5, fshr-1, gba-1, gba-4, gcp-2.1, gei-1, ges-1, gly-19, gob-1, gon-2, gst-22, gtnt-42, H10D12.2, hmit-1.3, hpd-1, hpo-15,
hpo-34, hrg-11.4, ipla-1, ipla-7, itr-1, itx-1, K02C4.5, K08F9.1, K12H4.7, klf-1, klo-2, kola-2, kola-5, kqt-2, lact-2, lfe-2, lgmn-1, lipl-2, lipl-5, lpin-1, M02D8.5, M04C3.1, mab-31, mak-1, math-24,
math-26, math-3, mfsd-13.2, mlk-1, mnk-1, mth-1, ncr-1, ndg-4, nhr-110, nhr-126, nhr-130, nhr-5, nhr-8, nspg-9, par-1, pbo-4, PDB1.1, pde-6, pfas-1, pgp-11, pgp-3, pho-11, pkg-2, plc-2, pmt-1,
pod-2, ppk-3, ptr-21, ptr-24, R10E8.1, R10E8.6, R10E8.7, rhgf-3, rle-1, rskn-2, scav-1, scav-6, sek-4, sma-10, sma-6, smf-3, smp-2, spl-3, spp-8, sptl-1, T02C5.1, T04B8.5, T10B5.7, T19D12.2, T21C9.6,
T21H3.1, T28F3.8, tbc-14, tmem-135, tps-2, tre-3, tre-4, trpl-2, ttm-2, txt-4, vha-6, Y105C5A.24, Y32B12C.5, Y39A1A.22, Y40H7A.10, Y47G6A.5, Y49E10.16, Y51A2D.13, Y56A3A.2, Y73B6BL.31, ZC196.5, zip-12, zipt-2.1, ZK1240.2, ZK1290.13
